Organism: Dictyostelium discoideum
Source: Gene Ontology annotations
Aspect: biological process
Evidence codes: IEA electronic annotation

Genes annotated directly (1):
- DDB_G0270816 (hypothetical protein): involved in, IEA

Further genes annotated to more specific terms (29):
agnC, dcp2, DDB_G0267596, DDB_G0268244, DDB_G0269718, DDB_G0269778, DDB_G0271962, DDB_G0272056, DDB_G0273137, DDB_G0273617, DDB_G0275005, DDB_G0275289, DDB_G0276713, DDB_G0277065, DDB_G0278425, DDB_G0278757, DDB_G0281431, DDB_G0283719, DDB_G0284217, DDB_G0284577, DDB_G0285269, DDB_G0285973, DDB_G0285991, DDB_G0287243, DG1040,
ifkA, lsm1, pan2, pan3

GO term: regulation of mRNA stability
Any process that modulates the propensity of mRNA molecules to degradation. Includes processes that both stabilize and destabilize mRNAs.
Identifier: GO:0043488
Parent terms: is a regulation of RNA stability; is a regulation of mRNA catabolic process
Child terms with annotated genes: mRNA stabilization (4); mRNA destabilization (25)
